Gene list: Ductal Carcinoma
Species: Homo sapiens
Database: Enrichr library DisGeNET
Set type: genes associated with a disease
Resource: https://www.disgenet.org

Genes (229):
ACTB, AGTR1, AKR1C3, AKT1, ALCAM, ALDH1A1, ALOX15, ANAPC7, ANGPT2, ANIB1, ANKRD30A, ANP32A, AR, AREG, ARID1A, AURKC, BCAR1, BCL2, BCYRN1, BLTP2, BLZF1, BMP7, BRCA1, BRCA2, BRD8,
BTC, CA12, CA9, CALCA, CALM1, CALM2, CALM3, CASP3, CAT, CAV1, CBFA2T3, CCN1, CCNC, CCND1, CD44, CD82, CD9, CDH1, CDH2, CDK19, CDK8, CDKN2A, CDX2, CISH, CITED4,
CKAP4, CLDN1, CLDN18, CLDN3, CLDN4, CLDN7, CMD1B, COX8A, CREBBP, CRLS1, CSH2, CTAG1A, CTAG1B, CTCF, CTNND1, CXCL13, CXCL8, DERL1, DNMT1, DSC3, DUSP6, EBAG9, EGFR, EIF4E, ENDOG,
EPHA2, ERBB2, ERBB3, ERBB4, ESR1, ESR2, ETV6, FGF13, FGF2, FHIT, FLT1, FN1, FOXA1, FOXF1, FOXO3, GPER1, GPX4, H3C15, HIC1, HIF1A, HLA-G, HMGA1, HNRNPU, HOTAIR, HPGDS,
HRAS, HRNR, HSD17B7, HTC2, ID1, IGFBP3, IGSF1, IL19, INSL3, IQSEC1, IRF5, ITIH5, KIF14, KISS1, KLF4, KLF6, KRAS, KRT18, KRT7, KRT8, LAG3, LEP, LMNA, LPXN, LRRC15,
LSR, MAPK8, MBD2, MCPH1, MEPE, MFGE8, MIEN1, MIR21, MIR934, MMP1, MMP11, MMP2, MUC1, MUCL1, MYB, MYC, NAA25, NCOA3, NCOR1, NEK2, NEU1, NEURL1, NFIB, NOL3, NOP2,
NR1H4, NR2F2, NRDC, NSUN5, NTRK3, NUCLEOLIN, OGT, OPN1LW, PAG1, PARK7, PBXIP1, PCBP4, PCNA, PECAM1, PEG10, PELP1, PGR, PIK3CA, PLEKHA7, POTEF, POU1F1, PPP1R1B, PRL, PTCH1, PTEN,
PTGS2, PTPN11, QSOX1, RASA1, RASSF1, RPE65, RPS6KA3, RUNX3, S100A4, S100A8, S100A9, SAI1, SCARA3, SCGB2A2, SERPINB5, SERPINE1, SFRP1, SIAH2, SLC20A1, SLC22A3, SLC2A1, SLIT2, SMAD4, SMURF2, SNAI1,
SNCB, SOCS1, SOD2, SOX2, SPARC, SRC, STAT3, STAT5A, STC1, SULF1, SULT4A1, TEX101, TGFA, TIMP3, TJP2, TNC, TP53, TP63, TWIST1, TXNDC5, UCHL1, UVRAG, VEGFA, VGLL1, VTCN1,
WNT5A, WWOX, XRCC1, YBX1
